Compound: BRD4132
Species: Homo sapiens
Database: Probes & Drugs

Targets (9):
- ALDH1A1 (aldehyde dehydrogenase 1 family member A1): biochemical pActivity 5.15
- AMPC: biochemical pActivity 6.2
- HTT (huntingtin): biochemical pActivity 4.8
- KMT2A (lysine methyltransferase 2A): biochemical pActivity 4.4
- LMNA (lamin A/C): biochemical pActivity 5.35
- MAPK1 (mitogen-activated protein kinase 1): biochemical pActivity 5.05
- MAPT (microtubule associated protein tau): biochemical pActivity 4.9
- MEN1 (menin 1): biochemical pActivity 4.4
- RORC (RAR related orphan receptor C): biochemical pActivity 4.5
